Set: Arginase deficiency
Species: Homo sapiens
Database: Enrichr library Rare Diseases AutoRIF Gene Lists
Set type: genes associated with a disease
Resource: https://amp.pharm.mssm.edu/geneshot/

Genes (258):
ACTA2, ADA, ADO, ADORA2B, AHR, AIF1, ALOX15, ALOX5, ANG, APC, APCS, APOE, ARC, ARG1, ARG2, ASL, ASS1, BABAM2, BACH1, BACH2, BCL2, BDNF, BLM, BMAL1, BMPR2,
BOLL, C2, C3, C5, CAPN1, CAPN2, CASP3, CASP7, CAST, CAVIN1, CCL1, CCL11, CCL17, CCL2, CCL22, CCL24, CCL3, CCL4, CCL5, CCL7, CCND3, CCR2, CCR4, CCR5, CCR7,
CCS, CD14, CD163, CD2, CD27, CD274, CD28, CD4, CD40, CD44, CD68, CD80, CD86, CD8A, CDK2, CDK4, CDK6, CGA, CHAT, CHRNA7, CIC, CIT, CLEC10A, CNR1, COL1A1,
CPS1, CSF3R, CSTB, CTLA4, CTNNB1, CXCL9, CXCR3, CXCR4, CYP11B2, CYP2E1, DDAH1, DDAH2, DICER1, DMD, DROSHA, DTNB, DUSP1, DUSP4, E2F1, EBAG9, EBP, EFS, EIF2AK4, ELAVL1, EPCAM,
FAH, FAS, FAU, FCGR2B, FER, FES, FOXO4, FOXP3, FSTL1, FYN, G6PD, GAA, GAL, GALT, GAPDH, GATA3, GBA1, GCGR, GFAP, GHR, GPI, GPR68, GRP, HCCS, HEBP1,
HGS, HIF1A, HMOX1, HPN, HPRT1, HTT, ICAM1, ICAM3, IFNG, IGF1, IL10, IL13, IL15, IL17C, IL1RN, IL2, IL21, IL21R, IL4, IL5, IL6, IRF4, IRF5, IRF8, ITGAM,
KY, LDLR, LGALS1, LGALS3, LOX, LSS, MAK, MICA, MIP, MLANA, MLN, MPI, MPO, MRC1, MSC, MTHFR, MTOR, MUC5AC, MYC, MYD88, NAGS, NAPB, NFE2L2, NOS1, NOS2,
NOS3, NR1H3, NR4A1, OAT, OLR1, OTC, PAH, PALM, PARP1, PAX8, PDCD1, PIGA, PIGR, PIK3CD, PIP, PMEL, PPARGC1A, PPP1R12A, PRDX1, PRKN, PTEN, PTGS1, PTGS2, PTPN6, PTPRC,
RAG2, RBPJ, REL, REN, RET, RHO, RHOA, ROCK1, ROCK2, RPS6KA1, S1PR2, SAP30, SCARB1, SCD, SERPINB2, SHC1, SIRT1, SLA, SLC22A8, SLC25A13, SLC25A15, SLC7A1, SLC7A2, SLC7A7, SLPI,
SMAD2, SMAD3, SNAP25, SOCS1, SOCS3, SP4, SRC, STAT1, STAT3, STAT6, TBX21, TEK, TET2, TF, TG, TGFB1, THBS1, TIPE2, TLR2, TLR3, TLR4, TLR8, TLR9, TNF, TNFRSF1A,
TNFRSF25, TP53, TSLP, TUBB, UBC, UCP2, VASH1, XDH
